microRNA set: Physiological and Pathological Hypertrophy of the Heart
Species: Homo sapiens
Database: miEAA, miRPathDB WikiPathways mature

microRNAs (68):
hsa-miR-1-3p hsa-miR-101-3p hsa-miR-101-5p hsa-miR-1178-3p hsa-miR-1227-5p hsa-miR-124-3p hsa-miR-125a-5p hsa-miR-125b-5p hsa-miR-1261 hsa-miR-1279 hsa-miR-139-5p hsa-miR-142-5p hsa-miR-146a-5p hsa-miR-155-5p hsa-miR-181a-2-3p hsa-miR-181a-5p hsa-miR-184 hsa-miR-196b-5p hsa-miR-19a-3p hsa-miR-19a-5p hsa-miR-19b-1-5p hsa-miR-19b-2-5p hsa-miR-200a-3p hsa-miR-200b-3p hsa-miR-200c-3p
hsa-miR-203a-3p hsa-miR-206 hsa-miR-21-3p hsa-miR-21-5p hsa-miR-214-3p hsa-miR-223-3p hsa-miR-28-5p hsa-miR-300 hsa-miR-30a-5p hsa-miR-30c-5p hsa-miR-3164 hsa-miR-33a-5p hsa-miR-33b-5p hsa-miR-3680-3p hsa-miR-371b-3p hsa-miR-374c-5p hsa-miR-3927-5p hsa-miR-3936 hsa-miR-4280 hsa-miR-4328 hsa-miR-433-3p hsa-miR-4456 hsa-miR-450b-5p hsa-miR-4675 hsa-miR-4720-3p
hsa-miR-4741 hsa-miR-4804-3p hsa-miR-488-5p hsa-miR-499a-3p hsa-miR-507 hsa-miR-557 hsa-miR-5581-3p hsa-miR-5590-3p hsa-miR-6074 hsa-miR-655-3p hsa-miR-664a-3p hsa-miR-668-3p hsa-miR-6789-3p hsa-miR-6816-3p hsa-miR-6820-3p hsa-miR-6877-5p hsa-miR-7154-5p hsa-miR-8060
